Relations of Homo sapiens YAP1 in curated interaction databases, through Pathway Commons (part 1 of 2)

YAP1 interacts with ABCD3 (BioGRID) [PMID 31501420]; ABL1 (BioGRID/HPRD) [PMID 18280240]; ACAD9 (BioGRID) [PMID 30472188]; ACIN1 (BioGRID) [PMID 30472188]; ACTA1 (BioGRID) [PMID 31501420]; ACTA2 (BioGRID) [PMID 31501420]; ACTB (BioGRID) [PMID 31501420]; ACTBL2 (BioGRID) [PMID 31501420]; ACTC1 (BioGRID) [PMID 31501420]; ACTL6A (BioGRID) [PMID 25796446, 29725063]; ACTN1 (BioGRID) [PMID 25796446, 31501420]; ADSL (BioGRID) [PMID 27684187]; ADSS2 (BioGRID) [PMID 25796446]; AGPAT1 (BioGRID) [PMID 31501420]; AHCY (IntAct/BioGRID) [PMID 28877994, 31501420]; AHCYL1 (BioGRID) [PMID 22939629]; AHNAK (BioGRID) [PMID 25796446]; AIFM1 (BioGRID) [PMID 31501420]; AJUBA (BioGRID) [PMID 25796446]; AKT1 (HPRD) [PMID 12535517]; ALB (BioGRID) [PMID 30472188, 31501420]; ALDOA (BioGRID) [PMID 31501420]; AMOT (IntAct/DIP/BioGRID) [PMID 19615732, 22385262, 23564455, 24101513, 24106267, 24225952 and 10 more]; AMOTL1 (IntAct/DIP/BioGRID) [PMID 24255178, 24366813, 25751139, 25796446, 26933062, 28514442 and 2 more]; AMOTL2 (IntAct/DIP/BioGRID) [PMID 21832154, 24255178, 24366813, 25751139, 25796446, 26598551 and 4 more].
YAP1 interacts with ANK3 (IntAct/BioGRID) [PMID 35044719]; ANXA5 (BioGRID) [PMID 25796446, 31501420]; APC2 (IntAct/BioGRID) [PMID 35044719]; APEX1 (BioGRID) [PMID 28986522]; AR (IntAct/BioGRID) [PMID 33640491, 34743733]; ARFIP1 (BioGRID) [PMID 22863883]; ARHGAP45 (BioGRID) [PMID 26933062]; ARID1A (IntAct/BioGRID) [PMID 24255178, 25796446, 27684187]; ARID1B (IntAct/BioGRID) [PMID 24255178]; ARID2 (IntAct/BioGRID) [PMID 35044719]; ARID3B (BioGRID) [PMID 31501420]; ARRDC1 (IntAct/BioGRID) [PMID 26186194, 28514442, 29416926, 33961781]; ARRDC3 (BioGRID) [PMID 29364502, 29416926]; ATAD3A (BioGRID) [PMID 25796446, 31501420]; ATAD3B (BioGRID) [PMID 31501420]; ATF1 (BioGRID) [PMID 27684187, 30472188]; ATN1 (IntAct/BioGRID) [PMID 27684187, 35044719]; ATP5F1A (BioGRID) [PMID 31501420]; ATP5F1B (BioGRID) [PMID 31501420]; ATP5IF1 (IntAct/BioGRID) [PMID 24255178]; AXIN1 (IntAct/BioGRID) [PMID 24976009, 29789528]; BAG1 (BioGRID) [PMID 33961781]; BAG2 (BioGRID) [PMID 33961781]; BAG3 (BioGRID) [PMID 27684187]; BAG4 (IntAct/BioGRID) [PMID 28514442, 33961781].
YAP1 interacts with BAG5 (BioGRID) [PMID 30472188]; BCL9L (IntAct/BioGRID) [PMID 24255178]; BEAN1 (IntAct/BioGRID) [PMID 35044719]; BRD2 (BioGRID) [PMID 30472188]; BRD4 (BioGRID) [PMID 32416067]; BTF3 (BioGRID) [PMID 33644029]; BTRC (IntAct/BioGRID) [PMID 20048001, 21900206, 24976009, 28514442, 29725063, 29789528 and 10 more]; CAD (BioGRID) [PMID 25796446, 27684187]; CALM1 (BioGRID) [PMID 27684187, 31501420, 35271311]; CALM2 (BioGRID) [PMID 27684187, 31501420, 35271311]; CALM3 (BioGRID) [PMID 27684187, 31501420, 35271311]; CAND1 (BioGRID) [PMID 27684187]; CAPN1 (BioGRID) [PMID 27684187]; CAPZA1 (BioGRID) [PMID 27684187, 31501420]; CAPZB (BioGRID) [PMID 27684187]; CAVIN1 (BioGRID) [PMID 25796446]; CBX4 (BioGRID) [PMID 31393050]; CCDC120 (BioGRID) [PMID 27684187]; CCDC25 (BioGRID) [PMID 30472188]; CCDC85C (IntAct/DIP/BioGRID) [PMID 24255178, 25751139, 25796446, 26933062, 30472188]; CCDC87 (IntAct/BioGRID) [PMID 35044719]; CCT2 (BioGRID) [PMID 25796446, 30472188, 31501420]; CCT3 (BioGRID) [PMID 31501420]; CCT4 (BioGRID) [PMID 27684187, 31501420]; CCT5 (BioGRID) [PMID 25796446, 30472188].
YAP1 interacts with CCT6A (BioGRID) [PMID 31501420]; CCT8 (BioGRID) [PMID 31501420]; CDC20 (BioGRID) [PMID 25796446]; CDH1 (IntAct/BioGRID) [PMID 21376238, 25468996]; CDH3 (IntAct) [PMID 21376238]; CDIP1 (IntAct/BioGRID) [PMID 35044719]; CERS2 (BioGRID) [PMID 33961781]; CFL1 (BioGRID) [PMID 27684187, 31501420]; CFTR (IntAct) [PMID 36012204]; CHD1 (BioGRID) [PMID 30472188]; CIAPIN1 (BioGRID) [PMID 25796446]; CKB (BioGRID) [PMID 31501420]; CLIC1 (BioGRID) [PMID 27684187]; CLTC (BioGRID) [PMID 31501420]; CLTCL1 (BioGRID) [PMID 31501420]; CNKSR2 (IntAct/BioGRID) [PMID 35044719]; CNN2 (BioGRID) [PMID 25796446]; COL18A1 (BioGRID) [PMID 30472188]; COPA (BioGRID) [PMID 25796446]; COPB2 (BioGRID) [PMID 27684187, 35271311]; CORO1C (BioGRID) [PMID 31501420]; CPNE2 (BioGRID) [PMID 31501420]; CPNE3 (BioGRID) [PMID 31501420]; CPSF6 (BioGRID) [PMID 30472188]; CPSF7 (BioGRID) [PMID 30472188].
YAP1 interacts with CPVL (IntAct/BioGRID) [PMID 24366813, 26933062]; CREB1 (BioGRID) [PMID 23532963, 31496812, 32220262]; CRTC3 (IntAct/BioGRID) [PMID 35044719]; CSTF1 (BioGRID) [PMID 25796446]; CTNNA1 (IntAct/BioGRID) [PMID 21376238, 31501420]; CTNNA2 (IntAct) [PMID 21376238]; CTNNB1 (IntAct/BioGRID) [PMID 21376238, 22234184, 23245941, 24976009, 27173435, 27684187 and 3 more]; CTNND1 (IntAct) [PMID 21376238]; CTSC (BioGRID) [PMID 26933062]; CTTN (IntAct) [PMID 28877994]; CUEDC1 (BioGRID) [PMID 33961781]; CWC27 (BioGRID) [PMID 30472188]; CYFIP1 (BioGRID) [PMID 25796446]; CYYR1 (IntAct/BioGRID) [PMID 26186194, 28514442, 33961781]; DCAF12 (BioGRID) [PMID 31857346]; DDN (IntAct/BioGRID) [PMID 35044719]; DDX1 (BioGRID) [PMID 27684187]; DDX17 (IntAct/BioGRID) [PMID 24581491, 27684187, 31501420]; DDX21 (BioGRID) [PMID 31501420]; DDX39B (BioGRID) [PMID 27684187]; DDX3X (BioGRID) [PMID 25796446, 31501420]; DDX5 (BioGRID) [PMID 31501420]; DDX6 (BioGRID) [PMID 27684187]; DEFA6 (IntAct/BioGRID) [PMID 28514442, 33961781]; DGCR2 (BioGRID) [PMID 33961781].
YAP1 interacts with DHX15 (BioGRID) [PMID 27684187, 30472188]; DHX9 (BioGRID) [PMID 31501420]; DIABLO (BioGRID) [PMID 35941108]; DLAT (BioGRID) [PMID 30472188]; DLD (BioGRID) [PMID 31501420]; DNAJC10 (BioGRID) [PMID 25796446]; DPF2 (IntAct/BioGRID) [PMID 24255178, 25796446]; DPM1 (BioGRID) [PMID 31501420]; DSG2 (BioGRID) [PMID 31501420]; DSP (BioGRID) [PMID 31501420]; DTX2 (BioGRID) [PMID 35198878]; DYNC1H1 (BioGRID) [PMID 31501420]; DYNLL1 (BioGRID) [PMID 35271311]; DYNLL2 (BioGRID) [PMID 33961781, 35271311]; EEF1A1 (BioGRID) [PMID 25796446, 31501420]; EEF1A2 (BioGRID) [PMID 31501420]; EEF1B2 (BioGRID) [PMID 31501420]; EEF1G (BioGRID) [PMID 27684187, 31501420]; EEF2 (BioGRID) [PMID 27684187, 31501420]; EGFR (BioGRID) [PMID 12807903]; EGLN1 (BioGRID) [PMID 35937460]; EGLN3 (IntAct/BioGRID) [PMID 26972000]; EIF3A (BioGRID) [PMID 31501420]; EIF3B (BioGRID) [PMID 25796446]; EIF3D (BioGRID) [PMID 27684187].
YAP1 interacts with EIF3E (BioGRID) [PMID 27684187]; EIF3F (BioGRID) [PMID 29891922]; EIF3H (BioGRID) [PMID 32269044]; EIF3L (BioGRID) [PMID 25796446]; EIF4A1 (BioGRID) [PMID 31501420]; EIF4B (BioGRID) [PMID 25796446]; EIF6 (BioGRID) [PMID 27684187]; ELAVL1 (BioGRID) [PMID 19322201]; ENAH (BioGRID) [PMID 10358088, 30472188]; ENO1 (BioGRID) [PMID 22658674, 30472188, 31501420]; ENO2 (BioGRID) [PMID 31501420]; ENO3 (BioGRID) [PMID 31501420]; ENTREP3 (IntAct/BioGRID) [PMID 26186194, 35044719]; EP300 (BioGRID) [PMID 15893728]; EPB41L2 (BioGRID) [PMID 31501420]; EPRS1 (BioGRID) [PMID 25796446]; ERBB4 (IntAct/BioGRID/HPRD) [PMID 12807903, 15023535, 16061658, 19047365, 25283809]; ERP44 (IntAct/BioGRID) [PMID 24366813, 30472188]; ESR2 (BioGRID) [PMID 29509190]; ESS2 (IntAct/BioGRID) [PMID 35044719]; FAM120A (BioGRID) [PMID 25796446]; FAM133B (BioGRID) [PMID 30472188]; FAM181A (IntAct) [PMID 24525233]; FASN (IntAct/BioGRID) [PMID 24366813, 31501420]; FBXW11 (IntAct/BioGRID) [PMID 21900206, 22017875].
YAP1 interacts with FBXW7 (BioGRID) [PMID 24884509, 29891922, 36271031]; FEV (IntAct/BioGRID) [PMID 35140242]; FLG2 (BioGRID) [PMID 25796446]; FLNB (BioGRID) [PMID 31501420]; FLOT1 (BioGRID) [PMID 31501420]; FLOT2 (BioGRID) [PMID 31501420]; FOXA1 (BioGRID) [PMID 29091762]; FOXC1 (BioGRID) [PMID 29091762]; FOXI1 (IntAct/BioGRID) [PMID 35044719]; FOXJ3 (IntAct/BioGRID) [PMID 35044719]; FOXO1 (BioGRID) [PMID 36964488]; FRK (BioGRID) [PMID 35723276]; FUBP1 (BioGRID) [PMID 25796446]; FUS (BioGRID) [PMID 27684187, 30472188]; FXR1 (BioGRID) [PMID 35989368]; GAB1 (IntAct/BioGRID) [PMID 35044719]; GAPDH (BioGRID) [PMID 31501420]; GAS5 (BioGRID) [PMID 31619268]; GBF1 (IntAct/BioGRID) [PMID 35044719]; GFAP (BioGRID) [PMID 31501420]; GLB1 (BioGRID) [PMID 31501420]; GLI1 (BioGRID) [PMID 31957872]; GLIS3 (IntAct/BioGRID) [PMID 35044719]; GLO1 (BioGRID) [PMID 31501420]; GNA11 (BioGRID) [PMID 31501420].
YAP1 interacts with GNA12 (BioGRID) [PMID 31501420]; GNA13 (BioGRID) [PMID 31501420]; GNA14 (BioGRID) [PMID 31501420]; GNAI1 (BioGRID) [PMID 31501420]; GNAI2 (BioGRID) [PMID 31501420]; GNAI3 (BioGRID) [PMID 31501420]; GNAO1 (BioGRID) [PMID 31501420]; GNAS (BioGRID) [PMID 31501420]; GNAZ (BioGRID) [PMID 31501420]; GNB1 (BioGRID) [PMID 31501420]; GNB2 (BioGRID) [PMID 31501420]; GNB4 (BioGRID) [PMID 31501420]; GNG12 (BioGRID) [PMID 31501420]; GPC4 (BioGRID) [PMID 31501420]; GPI (BioGRID) [PMID 31501420]; GPN1 (BioGRID) [PMID 30472188]; GPN3 (BioGRID) [PMID 30472188]; GSK3B (IntAct/BioGRID) [PMID 24976009, 29789528]; GSN (BioGRID) [PMID 31501420]; GTF2I (BioGRID) [PMID 31501420]; H1-10 (BioGRID) [PMID 25796446]; H1-4 (BioGRID) [PMID 25796446]; H1-5 (BioGRID) [PMID 25796446]; H19 (BioGRID) [PMID 31619268]; H2AC1 (BioGRID) [PMID 31501420].
YAP1 interacts with H2AC4 (BioGRID) [PMID 31501420]; H2AC8 (BioGRID) [PMID 31501420]; H2BC3 (BioGRID) [PMID 31501420]; H4C1 (BioGRID) [PMID 27684187, 30804502, 31501420]; H4C11 (BioGRID) [PMID 27684187, 30804502, 31501420]; H4C12 (BioGRID) [PMID 27684187, 30804502, 31501420]; H4C13 (BioGRID) [PMID 27684187, 30804502, 31501420]; H4C14 (BioGRID) [PMID 27684187, 30804502, 31501420]; H4C15 (BioGRID) [PMID 27684187, 30804502, 31501420]; H4C16 (BioGRID) [PMID 27684187, 30804502, 31501420]; H4C2 (BioGRID) [PMID 27684187, 30804502, 31501420]; H4C3 (BioGRID) [PMID 27684187, 30804502, 31501420]; H4C4 (BioGRID) [PMID 27684187, 30804502, 31501420]; H4C5 (BioGRID) [PMID 27684187, 30804502, 31501420]; H4C6 (BioGRID) [PMID 27684187, 30804502, 31501420]; H4C8 (BioGRID) [PMID 27684187, 30804502, 31501420]; H4C9 (BioGRID) [PMID 27684187, 30804502, 31501420]; HADHA (BioGRID) [PMID 31501420]; HADHB (BioGRID) [PMID 31501420]; HDAC1 (BioGRID) [PMID 25796446, 27684187]; HDAC2 (BioGRID) [PMID 25796446]; HIF1A (IntAct/DIP/BioGRID) [PMID 25438054, 35937460]; HNF1B (BioGRID) [PMID 27684187]; HNRNPA1 (BioGRID) [PMID 27684187]; HNRNPA1L2 (BioGRID) [PMID 31501420].
YAP1 interacts with HNRNPA2B1 (BioGRID) [PMID 25796446]; HNRNPC (BioGRID) [PMID 31501420]; HNRNPCL1 (BioGRID) [PMID 31501420]; HNRNPD (BioGRID) [PMID 31501420]; HNRNPF (BioGRID) [PMID 25796446]; HNRNPH1 (BioGRID) [PMID 26760575]; HNRNPH3 (BioGRID) [PMID 30472188]; HNRNPK (BioGRID) [PMID 30472188, 31501420]; HNRNPM (BioGRID) [PMID 31501420]; HNRNPR (BioGRID) [PMID 25796446, 31501420]; HNRNPU (BioGRID/HPRD) [PMID 15096513, 27684187, 31501420]; HNRNPUL1 (IntAct/BioGRID) [PMID 27684187, 37219487]; HOMER1 (BioGRID) [PMID 30472188]; HOTAIRM1 (BioGRID) [PMID 31619268]; HOXA13 (BioGRID) [PMID 27684187]; HOXA3 (BioGRID) [PMID 25796446]; HRNR (BioGRID) [PMID 25796446]; HSP90AA1 (BioGRID) [PMID 31501420]; HSP90AB1 (BioGRID) [PMID 27684187, 31501420]; HSP90AB3P (BioGRID) [PMID 31501420]; HSP90B1 (BioGRID) [PMID 25796446, 31501420]; HSPA1A (BioGRID) [PMID 27684187, 31501420, 33961781]; HSPA1B (BioGRID) [PMID 27684187, 31501420, 33961781]; HSPA1L (BioGRID) [PMID 31501420]; HSPA2 (BioGRID) [PMID 26933062, 31501420, 33961781].
YAP1 interacts with HSPA4 (IntAct/BioGRID) [PMID 24366813, 25796446, 31501420]; HSPA4L (IntAct/BioGRID) [PMID 24366813, 25796446]; HSPA5 (BioGRID) [PMID 27684187, 30472188, 31501420]; HSPA6 (BioGRID) [PMID 31501420]; HSPA7 (BioGRID) [PMID 27684187, 31501420, 33961781]; HSPA8 (BioGRID) [PMID 27684187, 31501420, 33961781]; HSPA9 (BioGRID) [PMID 31501420]; HSPB1 (BioGRID) [PMID 25796446, 27684187]; HSPD1 (BioGRID) [PMID 31501420]; HSPH1 (IntAct/BioGRID) [PMID 24366813, 25796446, 27684187, 31501420]; HYOU1 (IntAct/BioGRID) [PMID 24366813]; ICAM5 (BioGRID) [PMID 30472188]; IDH1 (BioGRID) [PMID 27684187]; IGBP1 (BioGRID) [PMID 22939629]; IGF1R (BioGRID) [PMID 27684187]; IGFBP7 (BioGRID) [PMID 25796446]; IGSF9B (IntAct/BioGRID) [PMID 35044719]; IKBKE (BioGRID) [PMID 28346439]; ILF2 (BioGRID) [PMID 30472188, 31501420]; IMMT (BioGRID) [PMID 25796446]; IMPDH2 (BioGRID) [PMID 31501420]; INA (BioGRID) [PMID 31501420]; IPO5 (BioGRID) [PMID 25796446]; IPO7 (BioGRID) [PMID 31501420]; IQGAP1 (IntAct/BioGRID) [PMID 21376238, 27684187].
YAP1 interacts with IRF3 (BioGRID) [PMID 31139191]; IRS4 (BioGRID) [PMID 31501420]; ITCH (BioGRID) [PMID 17110958]; ITGB1 (BioGRID) [PMID 25796446]; JCAD (IntAct/BioGRID) [PMID 35044719]; JOSD2 (BioGRID) [PMID 29891922, 35024322]; JPT2 (BioGRID) [PMID 25796446]; JPX (BioGRID) [PMID 31619268]; JUN (BioGRID) [PMID 25796446]; JUP (BioGRID) [PMID 31501420]; KHSRP (BioGRID) [PMID 31501420]; KIF5A (BioGRID) [PMID 11278422]; KLF15 (IntAct/BioGRID) [PMID 35140242]; KLF16 (IntAct/BioGRID) [PMID 35140242]; KLF4 (IntAct/DIP) [PMID 25531778]; KLF5 (IntAct/BioGRID) [PMID 22632819, 35140242]; KPNA2 (BioGRID) [PMID 25796446]; KRAS (BioGRID) [PMID 27684187]; KRT1 (BioGRID) [PMID 30472188]; KRT14 (BioGRID) [PMID 31501420]; KRT15 (BioGRID) [PMID 31501420]; KRT16 (BioGRID) [PMID 31501420]; KRT19 (BioGRID) [PMID 31501420]; KRT25 (BioGRID) [PMID 31501420]; KRT28 (IntAct) [PMID 28514442].
YAP1 interacts with KRT6A (BioGRID) [PMID 31501420]; KRT6B (BioGRID) [PMID 31501420]; KRT71 (IntAct) [PMID 28514442]; KRT73 (IntAct) [PMID 28514442]; KRT74 (IntAct) [PMID 28514442]; KRT75 (BioGRID) [PMID 31501420]; KRT76 (BioGRID) [PMID 31501420]; KRT77 (IntAct) [PMID 28514442]; KRT79 (BioGRID) [PMID 31501420]; LAIR2 (BioGRID) [PMID 33961781]; LAMP2 (BioGRID) [PMID 31501420]; LAMTOR1 (BioGRID) [PMID 31501420]; LAMTOR3 (BioGRID) [PMID 31501420]; LAPTM5 (BioGRID) [PMID 33961781]; LATS1 (IntAct/DIP/BioGRID) [PMID 17889669, 18158288, 18413746, 18640976, 20841485, 21041411 and 28 more]; LATS2 (IntAct/DIP/BioGRID) [PMID 18413746, 18565851, 18640976, 19797269, 19919647, 21041410 and 17 more]; LDHA (BioGRID) [PMID 31501420]; LDHB (BioGRID) [PMID 31501420]; LDLRAD4 (IntAct/BioGRID) [PMID 26186194, 28514442, 33961781]; LIN7C (IntAct/BioGRID) [PMID 24255178, 24366813, 25796446, 26933062, 27684187]; LINC00839 (BioGRID) [PMID 30631154]; LMNA (BioGRID) [PMID 27684187]; LMNB1 (BioGRID) [PMID 25796446, 31501420]; LRRC59 (BioGRID) [PMID 31501420]; LURAP1 (BioGRID) [PMID 33961781].
YAP1 interacts with LYN (BioGRID) [PMID 31501420]; LZTS2 (BioGRID) [PMID 27684187]; MACROH2A1 (BioGRID) [PMID 25796446]; MAP2K1 (IntAct/BioGRID) [PMID 24211253, 27684187]; MAP3K2 (BioGRID) [PMID 33571521]; MAP3K3 (BioGRID) [PMID 33571521]; MAP3K7 (BioGRID) [PMID 27684187]; MAP4 (BioGRID) [PMID 25796446]; MAPKAPK5 (BioGRID) [PMID 31578200]; MARS1 (BioGRID) [PMID 31501420]; MATR3 (BioGRID) [PMID 25796446, 27684187]; MCM7 (BioGRID) [PMID 27684187]; MCMBP (IntAct/BioGRID) [PMID 24366813]; MDH2 (BioGRID) [PMID 31501420]; MED28 (IntAct) [PMID 16964398]; MIF (BioGRID) [PMID 31501420]; MINDY1 (BioGRID) [PMID 34315490]; MIR100HG (BioGRID) [PMID 31619268]; MLANA (IntAct) [PMID 37219487]; MOV10 (BioGRID) [PMID 22658674]; MPDZ (IntAct/BioGRID/HPRD) [PMID 11358867, 24255178, 24366813, 25796446, 26933062, 30472188 and 1 more]; MPRIP (BioGRID) [PMID 31501420]; MSC (BioGRID) [PMID 29091762]; MT2A (BioGRID) [PMID 27684187]; MVD (BioGRID) [PMID 25796446].
YAP1 interacts with MYC (BioGRID) [PMID 35013218]; MYH10 (BioGRID) [PMID 25796446, 31501420]; MYH11 (BioGRID) [PMID 31501420]; MYH14 (BioGRID) [PMID 31501420]; MYH9 (BioGRID) [PMID 27684187, 31501420]; MYL12A (BioGRID) [PMID 31501420]; MYL6 (BioGRID) [PMID 31501420]; MYL6B (BioGRID) [PMID 31501420]; MYL9 (BioGRID) [PMID 31501420]; MYO1A (BioGRID) [PMID 31501420]; MYO1B (BioGRID) [PMID 31501420]; MYO1C (BioGRID) [PMID 31501420]; MYO1D (BioGRID) [PMID 31501420]; MYO3B (BioGRID) [PMID 31501420]; MYO6 (BioGRID) [PMID 31501420]; NAP1L1 (BioGRID) [PMID 31501420]; NAPA (IntAct) [PMID 28877994]; NAPG (IntAct) [PMID 28877994]; NCL (BioGRID) [PMID 25796446, 31501420]; NDFIP2 (IntAct/BioGRID) [PMID 30472188, 35044719]; NDRG1 (BioGRID) [PMID 27684187]; NDRG4 (BioGRID) [PMID 30472188]; NDUFB7 (BioGRID) [PMID 31619268]; NEAT1 (BioGRID) [PMID 31619268]; NEDD8 (BioGRID) [PMID 26344197].
YAP1 interacts with NF2 (IntAct/BioGRID) [PMID 24255178, 24366813, 25796446, 26933062, 27684187, 28514442 and 1 more]; NFAT5 (BioGRID) [PMID 27684187]; NFE2 (BIND/BioGRID/HPRD) [PMID 9305852]; NHERF1 (IntAct/BioGRID/HPRD) [PMID 10562288, 33961781]; NHERF2 (IntAct/BioGRID) [PMID 16166090, 24255178, 25796446, 27173435, 30472188, 33961781]; NKRF (BioGRID) [PMID 30472188]; NPEPPS (BioGRID) [PMID 27684187, 31501420]; NPM1 (BioGRID) [PMID 25796446]; NR1D1 (BioGRID) [PMID 29091762]; NUBP2 (BioGRID) [PMID 22939629]; NUDC (BioGRID) [PMID 27684187]; NUDT5 (IntAct/BioGRID) [PMID 27173435]; NUMA1 (BioGRID) [PMID 25796446]; NXF1 (BioGRID) [PMID 22658674]; OAT (BioGRID) [PMID 31501420]; OGDH (BioGRID) [PMID 25796446]; OTUB1 (BioGRID) [PMID 36271031]; OTUB2 (BioGRID) [PMID 30472188]; OTUD1 (BioGRID) [PMID 29891922]; OTUD7B (BioGRID) [PMID 29891922]; P4HB (BioGRID) [PMID 27684187]; PA2G4 (BioGRID) [PMID 25796446]; PABPC1 (BioGRID) [PMID 27684187, 31501420]; PABPC3 (BioGRID) [PMID 31501420]; PAICS (BioGRID) [PMID 25796446].
YAP1 interacts with PALS1 (IntAct/BioGRID) [PMID 24255178, 24366813, 25796446, 27684187, 28514442, 30472188 and 1 more]; PAPOLA (BioGRID) [PMID 22863883]; PARD3 (IntAct/BioGRID) [PMID 24255178]; PARP1 (BioGRID) [PMID 25796446, 27684187, 31501420]; PATJ (IntAct/BioGRID) [PMID 24255178, 24366813, 25796446, 26933062, 27684187, 28514442 and 1 more]; PCBP1 (BioGRID) [PMID 27684187]; PCBP2 (BioGRID) [PMID 31501420]; PCMT1 (BioGRID) [PMID 31501420]; PCNA (BioGRID) [PMID 27684187]; PDHB (BioGRID) [PMID 30472188, 31501420]; PDIA3 (BioGRID) [PMID 25796446]; PDLIM5 (BioGRID) [PMID 30472188]; PDLIM7 (IntAct/BioGRID) [PMID 24255178, 25796446, 27684187]; PFKP (BioGRID) [PMID 25796446]; PGAM1 (BioGRID) [PMID 31501420]; PGAM5 (BioGRID) [PMID 25796446]; PGK1 (BioGRID) [PMID 31501420]; PHB1 (BioGRID) [PMID 31501420]; PHB2 (BioGRID) [PMID 25796446, 31501420]; PHGDH (IntAct/BioGRID) [PMID 25796446, 27684187, 28877994, 30472188, 31501420]; PHKA1 (BioGRID) [PMID 31501420]; PIN1 (BioGRID) [PMID 22939629]; PINK1 (BioGRID) [PMID 31139191]; PIP4P1 (IntAct/BioGRID) [PMID 35044719]; PKHD1 (BioGRID) [PMID 24255178].